Organism: Drosophila melanogaster
Source: Alliance of Genome Resources curated wild-type expression

Genes expressed here (5):
- Mhc (Myosin heavy chain): (adult stage, transcript expression) PMID:2116987
- Fkbp12 (FK506-binding protein 12kD): (embryonic stage 17, immunohistochemistry) PMID:30637096
- Octbeta2R (Octopamine beta2 receptor): (adult stage, in situ reporter) PMID:25743690
- dsx (doublesex): (adult stage, in situ reporter) PMID:24991959
- RyR (Ryanodine receptor): (embryonic stage 15, transcript expression) PMID:1338312; (embryonic stage 16, transcript expression) PMID:1338312; 9 more

Further genes annotated to more specific terms (5):
SERCA nrm nrv1 Itpr sd

Structure: adult somatic muscle cell of head
Any muscle cell (FBbt:00005074) that is part of some adult somatic muscle of head (FBbt:00058785).
Identifier: FBbt:00003260
Synonyms: skeletal muscle cell of head
Parent terms: is a adult somatic muscle cell; part of adult somatic muscle of head
Child terms with annotated genes: proboscis muscle cell (8); second antennal segment muscle cell (1)
